antioxidant activity
Homo sapiens, miEAA, miRPathDB GO Molecular function mature

microRNAs (2):
hsa-miR-199a-3p, hsa-miR-4674
